Organism: Homo sapiens
Source: miEAA, miRPathDB GO Molecular function mature

microRNAs (2):
- hsa-miR-3191-5p
- hsa-miR-330-5p

microRNA set: 3'5'-cyclic-nucleotide phosphodiesterase activity
